# Invasive pulmonary aspergillosis

Organism: Homo sapiens
Source: Human Phenotype Ontology gene annotations

Infection of the lungs with aspergillus. In the respiratory mucosa, the spores may germinate into hyphae, which in turn can invade the mucosa leading to invasive pulmonary aspergillosis.

Genes with this phenotype in their diseases (1):
- ITPR3 (inositol 1,4,5-trisphosphate receptor type 3): immunodeficiency 133 (OMIM:621254, 1/1)

Identifier: HP:0020103
Parent terms: is a Invasive fungal infection
